Organism: Homo sapiens
Source: Harmonizome
Statements describing functions of genes distilled from biomedical publications

## srms
src-related kinase lacking C-terminal regulatory tyrosine and N-terminal myristylation sites.  (NCBI Entrez Gene Database, 6725)
Genes: DOK1, SRMS

## usp9y
ubiquitin specific peptidase 9, Y-linked. This gene is a member of the peptidase C19 family. It encodes a protein that is similar to ubiquitin-specific proteases, which cleave the ubiquitin moiety from ubiquitin-fused precursors and ubiquitinylated proteins. [provided by RefSeq, Mar 2009] (NCBI Entrez Gene Database, 8287)
Genes: PRM2, RBMY1A1, SRY, USP9Y

## macroglia
Neuroglial cells of ectodermal origin, i.e., the astrocytes and oligodendrocytes considered together. Originally, the term was used for the astrocytes alone. (BRENDA Tissue and Enzyme Source Ontology, BTO_0000771)
Genes: AQP4, DMD

## lrrk1
leucine-rich repeat kinase 1.  (NCBI Entrez Gene Database, 79705)
Genes: EGFR, LRRK1, LRRK2

## mau2
MAU2 sister chromatid cohesion factor.  (NCBI Entrez Gene Database, 23383)
Genes: MAU2, NIPBL

## xrcc
Genes: XRCC1, XRCC3, XRCC6

## tas1r2tas1r3
Genes: TAS1R2, TAS1R3

## slc2a13
Genes: PHF20, SLC2A13, TSPAN14

## xrcc1g28152a
Genes: GSTP1, XRCC1

## triazoloacridinone
Genes: CYP3A4, UGT1A10

## cakut
Genes: AGTR2, BMP4, EYA1, HNF1B, RET, TRAP1

## xkr4
Genes: CCSER1, XKR4

## nlrc5
NLR family, CARD domain containing 5. This gene encodes a member of the caspase recruitment domain-containing NLR family. This gene plays a role in cytokine response and antiviral immunity through its inhibition of NF-kappa-B activation and negative regulation of type I interferon signaling pathways. [provided by RefSeq, Oct 2011] (NCBI Entrez Gene Database, 84166)
Genes: NLRC5, NLRP3

## rap2a
RAP2A, member of RAS oncogene family.  (NCBI Entrez Gene Database, 5911)
Genes: AKT1, RAP1A, RAP2A

## tnp1
transition protein 1 (during histone to protamine replacement). Transition protein-1 is a spermatid-specific product of the haploid genome which replaces histone and is itself replaced in the mature sperm by the protamines (see PRM1, MIM 182880; PRM2, MIM 182890) (Luerssen et al., 1990 [PubMed 2249851]).[supplied by OMIM, Mar 2008] (NCBI Entrez Gene Database, 7141)
Genes: H1-9P, TNP1, TNP2

## xtp3b
Genes: BSG, EDEM1, ERLEC1, OS9, SEL1L, SYVN1

## psgammasecretasemediated
Genes: CTNNB1, PSEN1, PTPRF

## xrcc1399ag
Genes: ERCC1, XRCC1

## dot1a
Genes: DOT1L, MLLT3, MLLT6, SCNN1A

## alum
Genes: NLRP3, SPAG9

## lrrfip1
leucine rich repeat (in FLII) interacting protein 1.  (NCBI Entrez Gene Database, 9208)
Genes: LRRFIP1, TNF

## operant
Genes: GRM2, HTT, IDH1, IL21R

## gammaglutamylepsilonlysine
Genes: GGACT, PRKN, SNCA

## xelox
Genes: PTGS2, VEGFA

## xlrp
Genes: IQCB1, RP2, RPGR, RPGRIP1L

## lbh
limb bud and heart development.  (NCBI Entrez Gene Database, 81606)
Genes: CRYAB, LBH, TP53

## tmem132d
transmembrane protein 132D.  (NCBI Entrez Gene Database, 121256)
Genes: ALK, LRRC7, SEMA3A, STIP1, TMEM132D

## rab4b
RAB4B, member RAS oncogene family. RAB proteins, such as RAB4B, are members of the RAS superfamily of small GTPases that are involved in vesicular trafficking (He et al., 2002 [PubMed 12450215]).[supplied by OMIM, Aug 2009] (NCBI Entrez Gene Database, 53916)
Genes: AP1G1, RAB4B, SLC2A4

## prrg4
proline rich Gla (G-carboxyglutamic acid) 4 (transmembrane).  (NCBI Entrez Gene Database, 79056)
Genes: PAX6, PRRG2, PRRG4

## nfia
nuclear factor I/A. This gene encodes a member of the NF1 (nuclear factor 1) family of transcription factors. Multiple transcript variants encoding different isoforms have been found for this gene. [provided by RefSeq, Sep 2011] (NCBI Entrez Gene Database, 4774)
Genes: CEBPA, NFIA, NFIX, SPI1


Collection: GeneRIF Biological Term Annotations
